Gene list: 16414199-table2
Species: Homo sapiens
Database: Enrichr library GeneSigDB
Study: PMID:16414199
Set type: gene signatures transcribed from tables of published papers
Resource: https://pubmed.ncbi.nlm.nih.gov/22110038/

Genes (14):
SHOX2, FOXA3, PRR5, CNKSR1, PLCG1, SMAD4, S1PR1, TCF21, GNL2, KALRN, ESRRA, PLA2G4B, SNAP47, HYCC1
